ZBTB8OS (Homo sapiens): relations recorded in MSigDB transcription factor motif sets

ZBTB8OS has its expression controlled by ARNT; CEBPA; E2F1; ELK1; ETS2; FOXO4; GTF2A1; GTF2A2; HNF4A; MAX; MYC; NF1; SOX5; SOX9; SP1; SREBF1; SRY; TFDP1; ZBTB14.